Gene list: CagA Phosphorylation Dependent Signaling
Species: Homo sapiens
Database: Enrichr library Elsevier Pathway Collection
Set type: genes taking part in a curated pathway
Resource: http://www.transgene.ru/disease-pathways/

Genes (45):
- ABL1 (ABL proto-oncogene 1, non-receptor tyrosine kinase)
- ADAM10 (ADAM metallopeptidase domain 10)
- ADAM17 (ADAM metallopeptidase domain 17)
- BAD (BCL2 associated agonist of cell death)
- BAX (BCL2 associated X, apoptosis regulator)
- BCAR1 (BCAR1 scaffold protein, Cas family member)
- BCL2 (BCL2 apoptosis regulator)
- CagF
- CagI
- CagL
- CagT
- CagY
- CDC42 (cell division cycle 42)
- CLIP1 (CAP-Gly domain containing linker protein 1)
- CREB1 (cAMP responsive element binding protein 1)
- CRK (CRK proto-oncogene, adaptor protein)
- CSK (C-terminal Src kinase)
- DOCK1 (dedicator of cytokinesis 1)
- EGFR (epidermal growth factor receptor)
- FOS (Fos proto-oncogene, AP-1 transcription factor subunit)
- GRB2 (growth factor receptor bound protein 2)
- HBEGF (heparin binding EGF like growth factor)
- HRAS (HRas proto-oncogene, GTPase)
- IQGAP1 (IQ motif containing GTPase activating protein 1)
- ITGA5 (integrin subunit alpha 5)
- ITGB1 (integrin subunit beta 1)
- ITPR1 (inositol 1,4,5-trisphosphate receptor type 1)
- JUN (Jun proto-oncogene, AP-1 transcription factor subunit)
- KRAS (KRas proto-oncogene, GTPase)
- LYN (LYN proto-oncogene, Src family tyrosine kinase)
- MAP2K1 (mitogen-activated protein kinase kinase 1)
- MAP2K2 (mitogen-activated protein kinase kinase 2)
- MAPK1 (mitogen-activated protein kinase 1)
- MAPK3 (mitogen-activated protein kinase 3)
- MAPKAPK2 (MAPK activated protein kinase 2)
- PAK1 (p21 (RAC1) activated kinase 1)
- PTK2 (protein tyrosine kinase 2)
- PTPN11 (protein tyrosine phosphatase non-receptor type 11)
- PXN (paxillin)
- RAC1 (Rac family small GTPase 1)
- RAF1 (Raf-1 proto-oncogene, serine/threonine kinase)
- S100A8 (S100 calcium binding protein A8)
- SOS1 (SOS Ras/Rac guanine nucleotide exchange factor 1)
- SRC (SRC proto-oncogene, non-receptor tyrosine kinase)
- VEGFA (vascular endothelial growth factor A)
